microRNA set: Nrep
Species: Mus musculus
Database: miEAA, miRTarBase mature

microRNAs (7):
mmu-miR-124-3p, mmu-miR-511-5p, mmu-miR-149-5p, mmu-miR-7b-5p, mmu-miR-181a-5p, mmu-miR-340-5p, mmu-miR-223-3p
